SAXO1 (Homo sapiens): relations recorded in curated interaction databases

SAXO1 interacts with ACTMAP (IntAct/BioGRID) [PMID 32296183]; ACTN2 (IntAct/BioGRID) [PMID 25416956, 25910212, 31515488]; AGR2 (BioGRID) [PMID 30575818]; AKAP8L (IntAct/BioGRID) [PMID 32296183]; ARMC7 (IntAct/BioGRID) [PMID 32296183]; BAG4 (IntAct/BioGRID) [PMID 32296183]; BEGAIN (IntAct/BioGRID) [PMID 32296183]; CARD9 (IntAct/BioGRID) [PMID 32296183]; CDKN2D (IntAct/BioGRID) [PMID 32296183]; CFAP206 (IntAct/BioGRID) [PMID 32296183]; CHERP (IntAct/BioGRID) [PMID 32296183]; CPNE7 (IntAct/BioGRID) [PMID 32296183]; CRK (IntAct/BioGRID) [PMID 25416956]; CYSRT1 (IntAct/BioGRID) [PMID 32296183]; FAM124A (IntAct/BioGRID) [PMID 25416956]; FBXO17 (IntAct/BioGRID) [PMID 32296183]; FHL2 (IntAct/BioGRID) [PMID 25416956, 31515488]; FHL3 (IntAct/BioGRID) [PMID 25416956, 31515488, 32296183]; FHL5 (IntAct/BioGRID) [PMID 32296183]; GFAP (IntAct) [PMID 32814053]; GLYCTK (IntAct/BioGRID) [PMID 25416956]; HEXIM2 (IntAct/BioGRID) [PMID 32296183]; HOMER3 (IntAct/BioGRID) [PMID 32296183]; HSF2BP (IntAct/BioGRID) [PMID 32296183]; IQUB (IntAct/BioGRID) [PMID 32296183].
SAXO1 interacts with KIR3DX1 (BioGRID) [PMID 25416956]; KLHL40 (IntAct/BioGRID) [PMID 32296183]; LMO1 (IntAct/BioGRID) [PMID 25416956]; LMO2 (IntAct/BioGRID) [PMID 25416956, 31515488, 32296183]; MAPK9 (IntAct/BioGRID) [PMID 32296183]; MVP (BioGRID) [PMID 24722188]; NEK6 (IntAct/BioGRID) [PMID 32296183]; NUDT22 (IntAct/BioGRID) [PMID 32296183]; OIP5 (IntAct/BioGRID) [PMID 32296183]; OSGIN1 (IntAct/BioGRID) [PMID 25416956]; PFDN5 (IntAct/BioGRID) [PMID 32296183]; PLEKHG4 (IntAct/BioGRID) [PMID 32296183]; PM20D2 (IntAct/BioGRID) [PMID 32296183]; POLR1C (IntAct/BioGRID) [PMID 25416956]; SMARCB1 (IntAct/BioGRID) [PMID 27229929]; SORBS3 (IntAct/BioGRID) [PMID 25416956]; STK16 (IntAct/BioGRID) [PMID 25416956, 32296183]; TNK1 (IntAct/BioGRID) [PMID 32296183]; TRIB3 (IntAct/BioGRID) [PMID 32296183]; TRIP6 (IntAct/BioGRID) [PMID 25416956]; VPS28 (IntAct/BioGRID) [PMID 25416956, 26871637]; WWOX (IntAct/BioGRID) [PMID 32296183]; ZMAT1 (BioGRID) [PMID 32296183]; ZMYND12 (IntAct/BioGRID) [PMID 32296183]; ZMYND19 (IntAct/BioGRID) [PMID 25416956, 32296183].